Compound: EXEMESTANE
Species: Homo sapiens
Database: DSigDB
Evidence: text mining of abstracts

Genes named with it (11):
- SGSM3 (small G protein signaling modulator 3): PMID 22590484, 24711552, 22318095, 22585166, 23535509, 21639806
- EREG (epiregulin): PMID 22954666, 24101120, 24970786, 23546553, 24265036, 19897035
- NR4A1 (nuclear receptor subfamily 4 group A member 1): PMID 23593084, 23754547, 23443928, 21231986, 22865782, 25010761
- EGF (epidermal growth factor): PMID 24362951, 23735704, 24648755, 23345981, 24091623, 23153318
- ERBB2 (erb-b2 receptor tyrosine kinase 2): PMID 21757600, 21224707, 20151319, 22840697, 21605624, 24091623
- PGR (progesterone receptor): PMID 21422407, 21855342, 21231986, 20944124, 19932916, 20151319
- ESR1 (estrogen receptor 1): PMID 22042946, 24498853, 22674392, 22242911, 23299092, 21231986
- EGFR (epidermal growth factor receptor): PMID 23529824, 22553196, 19897035, 20151319, 23345981, 24803578
- MTOR (mechanistic target of rapamycin kinase): PMID 22713135, 23735704, 23425564, 23299092, 23529824, 24415983
- CYP2C8 (cytochrome P450 family 2 subfamily C member 8): PMID 20193775, 21975350, 21975350, 22594760, 24265036, 23085504
- IGFBP1 (insulin like growth factor binding protein 1): PMID 20389109, 22444722, 20190540, 20190540, 23345981
